Organism: Mus musculus
Source: miEAA, miRWalk GO mature

microRNAs (28):
mmu-let-7b-5p, mmu-miR-124-3p, mmu-miR-125b-5p, mmu-miR-133a-3p, mmu-miR-136-5p, mmu-miR-149-5p, mmu-miR-15a-5p, mmu-miR-17-5p, mmu-miR-181a-5p, mmu-miR-19b-3p, mmu-miR-1a-3p, mmu-miR-223-3p, mmu-miR-24-3p, mmu-miR-26a-5p, mmu-miR-297a-5p, mmu-miR-301b-3p, mmu-miR-30e-5p, mmu-miR-324-3p, mmu-miR-324-5p, mmu-miR-326-3p, mmu-miR-340-5p, mmu-miR-34b-5p, mmu-miR-362-5p, mmu-miR-466h-5p, mmu-miR-541-5p,
mmu-miR-758-3p, mmu-miR-7b-5p, mmu-miR-9-5p

microRNA set: GO0035264 multicellular organism growth
